Organism: Candidozyma auris
Source: Gene Ontology annotations
Aspect: biological process
Evidence codes: IEA electronic annotation

Genes annotated directly (1):
- B9J08_002755: acts upstream of or within, IEA

GO term: mitochondrial respiratory chain complex III assembly
The aggregation, arrangement and bonding together of a set of components to form the cytochrome bc(1) complex (also known as ubiquinol-cytochrome c reductase), in the mitochondrial inner membrane.
Identifier: GO:0034551
Synonyms: mitochondrial cytochrome bc(1) complex assembly
Parent terms: is a respiratory chain complex III assembly; is a mitochondrial respiratory chain complex assembly
